SUSD5
Homo sapiens, miEAA, miRTarBase mature

microRNAs (31):
hsa-miR-5584-3p hsa-miR-6860 hsa-miR-4659b-3p hsa-miR-196a-3p hsa-miR-6754-3p hsa-miR-4768-3p hsa-miR-939-3p hsa-miR-1285-3p hsa-miR-6849-3p hsa-miR-3187-5p hsa-miR-5189-5p hsa-miR-661 hsa-miR-26b-5p hsa-miR-6867-5p hsa-miR-6837-3p hsa-miR-6794-3p hsa-miR-6720-5p hsa-miR-612 hsa-miR-4433a-3p hsa-miR-4659a-3p hsa-miR-6500-3p hsa-miR-766-3p hsa-miR-7703 hsa-miR-526b-5p hsa-miR-4793-3p
hsa-miR-508-5p hsa-miR-6512-3p hsa-miR-3614-5p hsa-miR-6875-3p hsa-miR-412-3p hsa-miR-483-3p
